corticotropin-releasing hormone receptor 2 binding
Mus musculus, Gene Ontology annotations

Binding to a corticotropin-releasing hormone receptor type 2 (CRHR2). The CRHR2 has several splice variants that are located in sub-cortical areas of the brain and in the periphery.

Identifier: GO:0051431
Synonyms: CRHR2 binding; type 2 corticotropin releasing factor receptor binding; type 2 corticotropin-releasing factor receptor binding
Parent terms: is a corticotropin-releasing hormone receptor binding
Aspect: molecular function
Evidence codes: IBA biological aspect of ancestor; IEA electronic annotation; ISO sequence orthology

Genes annotated directly (4):
- Ucn2 (urocortin 2): enables, IEA; ISO
- Crh (corticotropin releasing hormone): enables, IBA; ISO; IEA
- Ucn (urocortin): enables, IBA; ISO; IEA
- Ucn3 (urocortin 3): enables, IEA
